combined immunodeficiency due to ORAI1 deficiency
Homo sapiens, GenCC gene-disease validity submissions

Identifier: MONDO:0013007

Genes (1):
- ORAI1 (ORAI calcium release-activated calcium modulator 1): strong (autosomal recessive, Labcorp Genetics (formerly Invitae)) PMID:16582901 PMID:18187424; supportive (autosomal recessive, Orphanet); strong (autosomal recessive, PanelApp Australia) PMID:31448844
